Organism: Sus scrofa
Source: Gene Ontology annotations
Aspect: biological process
Evidence codes: IEA electronic annotation; ISS sequence or structural similarity

Genes annotated directly (2):
- TGFBR1 (transforming growth factor beta receptor 1): involved in, ISS
- TGFB2 (transforming growth factor beta 2): involved in, ISS

Genes annotated directly: involved in, IEA (5):
- BMP2 (bone morphogenetic protein 2)
- HEY2 (hes related family bHLH transcription factor with YRPW motif 2)
- HEYL (hes related family bHLH transcription factor with YRPW motif like)
- NOTCH1 (notch receptor 1)
- TGFBR3 (transforming growth factor beta receptor 3)

Further genes annotated to more specific terms (4):
ENG, SMAD4, SNAI1, HAS2

GO term: cardiac epithelial to mesenchymal transition
A transition where a cardiac epithelial cell loses apical/basolateral polarity, severs intercellular adhesive junctions, degrades basement membrane components and becomes a migratory mesenchymal cell.
Identifier: GO:0060317
Synonyms: heart epithelial to mesenchymal transition
Parent terms: is a epithelial to mesenchymal transition; part of heart morphogenesis
Child terms with annotated genes: epithelial to mesenchymal transition involved in endocardial cushion formation (4); endocardial cushion to mesenchymal transition (1)
